# reductive iron assimilation

Organism: Candidozyma auris
Source: Gene Ontology annotations
Aspect: biological process
Evidence codes: IEA electronic annotation

A process in which iron is solubilized by reduction from Fe3+ to Fe2+ via a cell surface reductase and subsequent transport of the iron across the membrane by iron uptake proteins.

Genes annotated directly (3):
- B9J08_000517: acts upstream of or within, IEA
- B9J08_002108: acts upstream of or within, IEA
- B9J08_000418: acts upstream of or within, IEA

Identifier: GO:0033215
Synonyms: iron assimilation by reduction and transport
Parent terms: is a iron ion import across plasma membrane
